Anisakiasis
Homo sapiens, Harmonizome dataset DisGeNET Gene-Disease Associations

A parasitic helminthiasis infectious disease that results_in infection located_in intestinal mucosa with larvae of the nematodes transmitted_by ingestion of raw or poorly cooked saltwater fish, has_material_basis_in Anisakis simplex or has_material_basis_in Pseudoterranova decipiens and has_symptom abdominal pain, has_symptom nausea and vomiting. Invasive anisakiasis results in the infection of omentum, pancreas, liver, and lung. (Human Disease Ontology, DOID_7033)

Link: https://www.disgenet.org/browser/0/1/0/C0162576
Set type: disease
Association: gene-disease associations curated from genetic association studies
Measurement: genetic association by data aggregation from genome-wide association and other genetic association studies

Genes (3):
- PLEKHF1 (pleckstrin homology and FYVE domain containing 1)
- MT-CO2 (mitochondrially encoded cytochrome c oxidase II)
- CRP (C-reactive protein)
